Organism: Bos taurus
Source: Gene Ontology annotations
Aspect: molecular function
Evidence codes: IBA biological aspect of ancestor; IEA electronic annotation; ISS sequence or structural similarity

Genes annotated directly (9):
- APEX1 (apurinic/apyrimidinic endodeoxyribonuclease 1): enables, IEA; ISS; IBA
- APEX2 (apurinic/apyrimidinic endodeoxyribonuclease 2): enables, IBA; IEA
- TATDN3 (TatD DNase domain containing 3): enables, IEA; ISS
- NEIL2 (nei like DNA glycosylase 2): enables, IEA
- NEIL3 (nei like DNA glycosylase 3): enables, IEA; ISS; IBA
- HMGA2 (high mobility group AT-hook 2): enables, ISS
- APLF (aprataxin and PNKP like factor): enables, IEA; ISS; IBA
- NEIL1 (nei like DNA glycosylase 1): enables, IEA; IBA
- NTHL1 (nth like DNA glycosylase 1): enables, IEA; IBA

Further genes annotated to more specific terms (6):
XRCC5, RPS3, POLB, OGG1, XRCC6, ALKBH1

GO term: DNA-(apurinic or apyrimidinic site) endonuclease activity
Catalysis of the cleavage of the C-O-P bond in the AP site created when DNA glycosylase removes a damaged base, involved in the DNA base excision repair pathway (BER).
Identifier: GO:0003906
Synonyms: abasic deoxyendoribonuclease activity; AP deoxyendoribonuclease activity; apurinic deoxyendoribonuclease activity; apurinic/apyrimidinic endodeoxyribonuclease activity; apyrimidinic deoxyendoribonuclease activity; deoxyribonuclease (apurinic or apyrimidinic) activity
Parent terms: is a DNA endonuclease activity
Child terms with annotated genes: class II DNA-(apurinic or apyrimidinic site) endonuclease activity (1); class I DNA-(apurinic or apyrimidinic site) endonuclease activity (10)
